Transcription factor: lin-53 (putative histone-binding protein lin-53)
Species: Caenorhabditis elegans
Database: TFLink, small- and large-scale evidence

Targets (569):
uba-5, rfc-4, syf-2, ral-1, cest-5.1, abhd-11.2, vha-8, rab-18, ncbp-2, ints-5, ttc-4, orc-3, cebp-2, rft-2, hel-1, bmk-1, smu-1, cogc-2, ify-1, ekl-4, thoc-3, dnj-28, ttll-4, par-2, spd-5,
abtm-1, rme-8, air-1, set-16, eif-3.G, dnj-11, lbp-4, phb-2, rpl-38, cct-1, allo-1, hpo-32, tba-2, mboa-6, snr-2, eif-3.C, tim-1, exos-9, srh-16, larp-5, taf-4, hmgs-1, spdl-1, rsl-24D1, cyc-2.1,
wago-4, coh-3, rpl-35A, hpo-8, piit-1, dnj-9, mdf-1, trap-3, npp-19, mel-32, bag-1, nasp-2, acdh-13, daz-1, rpl-29, algn-13, Y74C10AM.1, dpl-1, gst-43, rnp-6, spg-7, mrps-17, his-1, mrg-1, stip-1,
cdgs-1, pafo-1, hrpk-1, cpf-2, crt-1, ndx-6, rpb-8, mys-1, glt-3, gtbp-1, gcn-2, sec-12, rsp-8, rpl-11.2, hsp-4, uba-2, glr-6, ints-4, brc-1, smc-4, clic-1, rps-5, lem-3, rps-15A, ile-1,
lsy-2, capg-1, umps-1, attf-2, grld-1, pabp-2, rbd-1, zwl-1, snpc-3.4, arx-6, strm-1, pdr-1, cap-1, eri-12, fan-1, ints-1, lpd-7, snr-1, dna-2, fbxa-90, vps-51, ubh-4, cyn-10, rpl-14, ctns-1,
pqn-59, rpl-18A, sur-2, eif-3.B, algn-6, sqv-3, clec-104, gly-13, lin-9, pqn-21, fbxb-88, rars-1, pdhk-2, rps-20, sec-24.1, mis-12, pri-1, rae-1, kbp-4, mak-2, rpl-10L, rpl-41.2, cyb-3, eef-2, asg-2,
fib-1, mrrf-1, dhhc-4, act-1, cor-1, npp-20, spcs-2, pdi-3, mars-1, npp-22, fipr-17, pig-1, nsf-1, dnj-23, nra-2, sna-2, dbt-1, hut-1, rpl-36A, rpl-37A, hsr-9, tre-1, alg-5, ifet-1, egl-30,
znf-207, fcd-2, smg-8, rps-23, snf-6, rpl-6, gap-3, ect-2, clec-53, scc-2, unc-85, frpr-14, patr-1, elb-1, sys-1, pfd-1, gpr-1, stc-1, npp-3, ubq-2, hsp-1, swsn-9, let-858, nurf-1, ctf-4,
rps-12, tag-280, isp-1, ari-1.4, tasp-1, sas-5, gex-3, pdhb-1, hcp-1, dvc-1, rpn-5, rfp-1, npp-8, aka-1, rbmx-2, mcm-4, srpa-68, cdk-11.2, rom-4, mafr-1, nos-3, rbm-3.2, tcab-1, sod-1, dhhc-7,
mesp-1, cct-6, usp-46, csa-1, pcmd-1, clsp-1, rpb-6, pif-1, alh-9, kbp-3, usip-1, lin-7, snpc-1.1, polk-1, rpl-19, tsfm-1, pole-1, kle-2, math-33, rmh-2, zipt-9, scc-1, cgh-1, spas-1, isy-1,
rpl-7A, erfa-3, rab-11.1, plrg-1, nrde-2, haf-3, skpt-1, ubc-12, gtsf-1, bmy-1, tag-266, ntl-11, pqn-80, pas-5, gmn-1, tbcd-1, ppm-1.A, npp-1, tbck-1, mig-5, cey-2, mek-5, rpl-35, supr-1, rbg-2,
cyk-4, mff-2, tofu-7, rsp-3, rpl-12, rps-3, ucr-1, rpl-23, efl-1, xrep-4, nmad-1, pigm-1, rpn-3, spcs-3, icp-1, sre-1, col-2, asb-2, thoc-5, rsp-5, rtfo-1, mec-6, nhr-142, lep-2, klp-18,
cox-5A, mcm-7, ubc-7, sup-35, lin-36, pdi-6, mrps-7, rnf-121, rpl-30, srr-10, suds-3, dhs-11, hpo-18, sec-61.G, rbx-1, rps-27, act-3, exos-8, mtr-4, agl-1, gei-14, num-1, prp-19, rpl-22, wdr-46,
pcn-1, rpl-4, wdfy-2, sars-2, rcq-5, rde-2, czw-1, mrpl-47, spat-2, vps-33.1, prp-8, dad-1, pbs-3, rps-3A, sec-61.B, cpsf-1, his-2, ears-2, mut-15, cic-1, mys-4, figl-1, eif-3.E, ska-1, acl-2,
trm-2A, his-3, bir-1, hxk-3, mif-3, rpl-9, nuo-1, spn-4, tat-3, top-2, pcaf-1, vha-1, nefr-1, ubql-1, npp-6, vps-4, acs-19, kars-1, snr-3, hil-3, smc-5, ints-11, pfd-6, tbb-1, chmp-7,
ndc-80, spat-1, sqd-1, polh-1, rib-2, emb-5, emb-1, vps-28, eef-1G, apg-1, mrps-16, eas-1, daf-15, unc-45, nbs-1, orc-5, mdh-2, wrm-1, gly-9, pab-1, farl-11, cap-2, fau-1, cdt-1, gcn-1,
sti-1, dohh-1, atg-3, pid-3, rps-19, ufd-2, txdc-9, ift-43, capg-2, eif-3.I, trpp-10, efr-3, ric-19, ska-3, rpl-32, imb-3, rde-10, cye-1, gmps-1, sas-4, ima-1, cogc-6, nog-1, mig-22, rpl-39,
bath-42, mbf-1, dot-1.1, chd-1, ostb-1, rps-28, rpb-11, rec-1, crn-1, acl-6, did-2, eef-1A.1, tost-1, mau-2, iff-2, ima-2, npp-5, mrpl-44, rpt-1, srd-4, sld-2, knl-3, lpd-3, ddx-15, rpl-7,
ubc-6, slc-25A32, sep-1, mrpl-28, rnf-1, dyf-3, drr-2, rbc-2, ceh-92, vha-16, tag-52, rpl-28, phb-1, vig-1, copa-1, puf-9, prx-19, rcor-1, nrde-4, rpa-2, frg-1, vps-25, his-24, rps-17, utp-20,
act-2, mrpl-49, lin-54, exo-1, madf-8, wee-1.3, rsp-6, tir-1, spe-39, knl-1, rbm-3.1, cdk-2, rps-15, dld-1, pqn-70, hsp-110, mog-3, cdc-48.2, tag-267, smo-1, ego-2, ima-3, edc-4, ppfr-2, mrpl-55,
spt-16, cav-2, lpd-2, atm-1, exo-3, exos-2, tag-281, sqv-6, mcm-2, atp-2, ssb-1, gsr-1, sucl-2, swp-1, atad-3, aipl-1, vars-1, dpm-3, cox-6C, icd-2, set-21, hsp-60, pfs-2, rtcb-1, sdz-1,
cept-2, mog-4, cdc-14, cdc-48.1, hrpu-2, hach-1, ccdc-47, rpl-15, islo-1, lin-35, nol-6, adr-1, sec-61.A, eaf-1, mes-2, snx-13, ctf-8, rpn-13, rps-18, egrh-2, ubr-4, ash-2, try-5, spd-2, mtm-9,
lin-53, thoc-7, npp-16, cmt-1, rpl-3, tomm-20, orc-1, set-17, rps-21, pfd-5, cyb-1, nrd-1, rps-24, vha-15, nspc-17, mtss-1, lin-5, cox-5B, mcm-3
